Relations of Homo sapiens RPS26P54 in curated interaction databases, through Pathway Commons

RPS26P54 interacts with CAND1 (BioGRID) [PMID 21145461]; COPS5 (BioGRID) [PMID 21145461]; CUL1 (BioGRID) [PMID 21145461]; CUL3 (BioGRID) [PMID 21145461]; CUL4B (BioGRID) [PMID 21145461]; CUL5 (BioGRID) [PMID 21145461].